# ME-1

Organism: Homo sapiens
Source: Harmonizome dataset COSMIC Cell Line Gene CNV Profiles
Set type: cell line
Association: gene-cell line associations by copy number variation of gene across cell lines
Measurement: copy number variation by microarray

disease: hybridoma (Cell Line Ontology, CLO_0007654)

Low copy number (1):
GOLGA8B
